Organism: Homo sapiens
Source: CellMarker 2.0
Tissue: Epidermis
Condition: normal

Marker genes (2):
- MS4A1 (membrane spanning 4-domains A1): review (PMID 33287869)
- TCL1A (TCL1 family AKT coactivator A): review (PMID 33287869)

Cell type: B cell, Epidermis
Cell Ontology: CL:0000236
Papers: Single-cell transcriptome profiling of an adult human cell atlas of 15 major organs. Genome biology 2020 (PMID 33287869)
